# positive regulation of protein binding

Organism: Dictyostelium discoideum
Source: Gene Ontology annotations
Aspect: biological process
Evidence codes: ISS sequence or structural similarity

Any process that activates or increases the frequency, rate or extent of protein binding.

Genes annotated directly (1):
- nvl (AAA ATPase domain-containing protein): involved in, ISS

Identifier: GO:0032092
Synonyms: up regulation of protein binding; up-regulation of protein binding; upregulation of protein binding
Parent terms: is a regulation of protein binding; is a positive regulation of binding
